Organism: Homo sapiens
Source: ChEA3 tissue library, muscle
Content: genes co-expressed with the factor in samples of this tissue

Co-expressed genes (300):
GLUL, KLF9, FKBP5, FOXO1, ZBTB16, MSI2, ZHX3, VCPIP1, RC3H1, RLIMP1, MAP3K5, TXNIP, KIF13B, RORA, LAMA2, MAP3K2, ZBTB20, FGD4, DIAPH2, USP54, ARMC8, SMG1, ABCC5, EXOC8, HOOK3,
ROCK2, PHC3, ANKRD28, RNF169, FNIP1, CPED1, USP9X, ANKRD10, RBL2, ARHGAP10, FOSL2, SMAD4, ATG2B, SPAG9, SMG1P3, HIPK1, GS1-115G20.2, AR, CALCOCO2, PCNT, VPS13D, RP11-274B21.1, ZNF782, MIOS, HIVEP2,
TMT1A, KMT2C, TSC22D3, SUMO2P8, ZEB1, CREBRF, MED13L, AFF1, HECTD1, DAAM2, UBR5, MTSS1, PIK3R1, MUSK, ICE1, IKZF2, MMP7, MBNL1, HDAC4, CARINH, KAT6A, RP5-916O11.3, ABCA5, STON2, DENND4A,
GIGYF2, SPG11, PDK4, ASH1L, KIAA1217, RIF1, PCF11, ATXN7, ARHGEF12, MCTP1, RP11-63K6.1, SYNPO2, PCDHGA9, INO80D, CFLAR, VPS13C, PDE4D, AHCTF1, PPP1CB, TAF1, LPAR6, SMG1P1, CEP350, ZNF236, ESYT2,
RP11-315D13.1, CEP112, AKAP13, SNRPGP4, LONRF3, BCL6, MED13, BICRAL, FOXN3, MED28, PGM2L1, PALMD, ACSL1, PTPRG, PCDHGA5, ANKRD12, EIF4B, SSH2, TNKS, ELF2, DDI2, N4BP2L1, PCNX1, UBN2, MDN1,
SMARCA2, GUCY2D, CTD-2146O16.1, LRRK2, WDFY3, REV3L, MTR, RP11-188C12.2, RALGAPA2, ELK4, STAG3, TNRC6A, MPV17L, SPDYE16, PCDHGB1, ZNF776, RP11-70K10.2, RP11-430C7.2, RP11-214J9.1, PTPN14, CEP68, PPP1R8P1, PLCG2, HSPBAP1, SMYD4,
NPIPB4, IMMP1LP1, CACUL1, TMEM14EP, USP32, PCDHGB8P, RP3-522J7.5, INPP5B, RREB1, IRS2, TACC1, PHF20, WDR7, BMPR1AP1, KDM7A, ZNF510, ZNF407, ZBTB43, CLIP1, ZBTB38, RP11-687F6.4, ZC3H6, STXBP5, XRN1, CEP85L,
CYP4B1, MFSD1P1, ZNF577, ARID1B, PER2, MDM4, TP63, CH17-472G23.4, PYGO1, NR3C1, ZBED6, SIK2, EYA4, SORBS1, NFIA, N4BP2L2, FAM193A, ATG14, LARP4B, OTULIN, PDE7A, IP6K3, MKLN1, VEZF1, ATOSA,
SLC7A2, RALGAPA1, DNAH1, ZNF460, FHIP1A, KANSL1, TBC1D8, CNOT6L, CENPC, SLC35D1, MAN2A1, SPPL2A, CTD-2540L5.9, NOL9, IFNK, DOCK9, TMEM33, GPATCH2L, SLC10A1, SMG1P5, MAP3K4, DYRK1A, SLC22A5, ARIH1, ACOX1,
TPP2, FLCN, CXCR6, SPATA31G1, OTUD7B, PCDHGB9P, MLH3, AC012066.1, ZNF264, MSL2, RP11-8L18.3, DMD, ZFX, MIGA1, ACACB, USF3, USP6, RPL18AP2, RBM15, FBXL4, WAPL, LNPK, PNRC1, ETF1P2, RAB21,
TUT4, CLASP1, PCDHGA8, RP11-99A14.1, RYR3, SESN1, TOGARAM1, SOX6, ARNT, UBR2, AC096921.2, BRD10, PPM1L, BTBD18, PRDM2, SNX27, TAC4, ZXDC, INSR, SIX4, CDK5RAP2, DENND4C, CRYBG3, EGLN3P1, NPEPPS,
SOS2, PIAS2, NUFIP2, DCTN4, RB1CC1, NEB, AC003989.4, RP11-157K17.5, MECP2, ESR2, ANKHD1, KIF1B, KANSL1L, RP11-775A1.2, LMO3, ZZEF1, INO80, CNOT4, MAP2K6, CPLX4, RFX7, NUDT13, ELMOD3, RUFY3, NAA16

Transcription factor: FOXO3 (forkhead box O3)
